# CD109

Organism: Homo sapiens
Source: miEAA, NPInter mature

microRNAs (3):
- hsa-miR-125a-3p
- hsa-miR-1301-3p
- hsa-miR-548x-3p
